Organism: Homo sapiens
Source: Human Phenotype Ontology gene annotations
Further genes annotated only to more specific terms: 972

Genes with this phenotype in their diseases (1):
- CNOT1 (CCR4-NOT transcription complex subunit 1): Pancreatic agenesis-holoprosencephaly syndrome (ORPHA:556955, occasional)

Genes in whose patients this phenotype was looked for and not seen (1):
- PDGFRB : ocular pterygium-digital keloid dysplasia syndrome (OMIM:621091, 0/3)

Phenotype: Abnormal external nose morphology
An abnormality of the external nose.
Identifier: HP:0010938
Synonyms: Abnormality of the external nose; Anomaly of the external nose
Parent terms: is a Abnormal nasal morphology
Child terms with annotated genes: Abnormal morphology of the nasal alae (605); Abnormal nasal tip morphology (415); Abnormal columella morphology (118); Abnormal nasal dorsum morphology (269)
